eRF1 methyltransferase complex
Caenorhabditis elegans, Gene Ontology annotations

A protein complex required for the methylation of a glutamine (Gln) residue in the protein release factor eRF1. In S. cerevisiae, this complex consists of at least Trm112p and Mtq2p.

Identifier: GO:0035657
Synonyms: eRF1 MTase complex
Parent terms: is a methyltransferase complex
Aspect: cellular component
Evidence codes: IBA biological aspect of ancestor

Genes annotated directly (1):
- mtq-2 (Methyltransferase HEMK2): part of, IBA
